DMBX1 (diencephalon/mesencephalon homeobox 1)
Homo sapiens, ChEA3 tissue library, heart

Content: genes co-expressed with the factor in samples of this tissue

Co-expressed genes (300):
CFC1B, HHIPL2, COL9A2, HAS2, RIPPLY1, SYNDIG1L, INSRR, MSANTD3-TMEFF1, CNTNAP2, CYP26C1, CNTNAP4, TMEM185A, PSKH2, CHRNA3, HNRNPA1, DISP3, CFC1, MAGEB3, RP11-40A7.2, CHRNB4, NKX2-8, LRRC63, P3H2, FBN3, KRT8P8,
CCKBR, CABS1, CCDC183, RP11-101E3.5, KEL, GGT2P, ENPP7P11, PREX1, RP11-746P2.3, RP11-478C6.6, RP11-244E17.1, ART5, PASK, RP11-1035H13.3, PROKR1, GAD1, FAR2P3, GSX2, CDCA7, FGF8, SPOCK3, HSFX1, CFAP65, LRRC9, RASSF10,
HMGN2P17, CXCR4, SALL1, COL6A4P2, DNA2, NINL, RUBCNL, SCML2, SEMA3E, LGR5, HMGN2P3, CPLX2, HNRNPA1P20, LGR4, TEKT2, ABCB11, FGF10, KRT8P31, RP11-771F20.1, INAVA, GGTLC3, MRPL50P2, GRIK3, CLVS2, E2F5,
MACROH2A2, COL4A6, RPS4XP22, KRTAP21-1, TMSB15A, KIT, SALL4, KRT17P2, NCAN, NSMCE3, RPL7P50, C4orf50, LRRC4, IHH, MSH6, PAQR8, ARID3C, ZNF732, ADAM28, EPHB2, BMPER, RIPPLY3, GYPB, SELENOV, KCNK5,
BCRP7, HHEX, ERHP1, CTD-2561J22.2, RP11-641D5.1, ZNF730, LIN28A, HSFY3P, GREB1L, PPM1H, SERTM2, KRT8P22, RP11-110J1.2, NEO1, POLE, ADGRV1, HAUS1, RPL12P38, EEF1G, FANCD2, CDH24, LIX1, KRT8P45, PAX1, KLF1,
SAMD3, NUP205, HNRNPUP1, GGTLC5P, EFS, CRYGN, HELLS, SPMIP5, VAX1, EIF4E1B, DEPDC1B, RIMBP3C, RAD21L1, WNT5A, RP11-1012A1.7, PSIP1, FANCI, SNRPFP1, CHST9, KRT18P26, PLLP, GPRIN2, C5, RP11-520B13.8, SACM1L,
RP11-478C6.5, CDC7, ZNF740, FGFR3, PLK4, FZD7, HNRNPA1P65, CCDC177, CAPN13, SOX11, CENPH, APLNR, BTN1A1, DGKI, TIGD4, RP11-570P14.1, ZIC3, ZNF286A, IGLON5, TIMELESS, DSG2, NETO2, DBF4, PRTG, FGFR4,
NPY, CECR2, PPAT, WNK3, AMER3, SLC35F3, CELSR3, AC008132.14, C14orf39, CCDC138, PTPN13, NUP50, CRACD, BOC, ZNF826P, CFAP263, C1GALT1, GTF2IP4, FZD5, SINHCAF, AC005307.3, DPP3P1, FAM234B, UGT3A2, ST8SIA3,
PLPPR5, DDX11, TCF20, TAC3, NUP160, CRABP2, SPMIP8, PLCH1, ZNF525, ZNF334, GRIN2B, LMNB1, ZNF681, FBXO5, ZIK1, CELF3, CXADRP3, CCDC34, BRINP1, NDC1, MEIS1, RPLP0, IGSF3, CENPV, ZNF663P,
RP11-77K12.1, PHF6, TAL2, CTSV, ESPL1, AMBN, ZSCAN29, WDR86, IGSF21, ARHGAP42, SPINK4, MINAR1, RPL4, GALNT12, LRIG3, ACVR2B, DLGAP5, CHEK1, NXF2B, ERVV-2, TTLL6, LAMA1, TUBB, SSBP3, ZNF608,
CBLN2, RP11-22B23.1, KDM1A, KLHL23, AUNIP, RFWD3, SLC5A3, CHD1L, MSH2, NPM1, VIL1, OTX2, MTF2, RAB39A, RP11-599J14.2, OVOL2, TRIM71, TTLL4, GYPE, KRT19, BRIP1, GXYLT1, ITPRIPL1, ADAMTS20, FGFR1,
ZNF443, SMARCD1, FOXA3, TAF4B, RP11-317N8.4, ZNF92, RP11-137J7.3, BLM, H2AC7, RTL5, AP000620.1, TMEM169, CDC25C, KIF5C, HNRNPA1P61, H3C4, ZSCAN12, MEX3C, MYCL, AC009302.2, FAM89A, DSC2, RPL7AP31, MOK, SFPQ
